Organism: Homo sapiens
Source: TFLink, small-scale evidence

Targets (1):
- RELN (reelin): inferred by curator [TRRUST]; PMID 19165920, 29087512

Transcription factor: TBR1 (T-box brain transcription factor 1)
